absent vestibular saccule
Mus musculus, Mouse Genome Informatics, Mammalian Phenotype annotations of single-gene genotypes

absence of the smaller of the two sacs in the vestibule

Identifier: MP:0004315
Synonyms: absent saccule
Parent terms: is a abnormal vestibular saccule morphology

Genes whose perturbation gives this phenotype (7):
- Eya1 (EYA transcriptional coactivator and phosphatase 1): Eya1<bor>/Eya1<tm1Rilm> PMID:18678597
- Gata3 (GATA binding protein 3): Gata3<tm1Gsv>/Gata3<tm1Gsv> PMID:11135239; Gata3<tm2Gsv>/Gata3<tm2Gsv> PMID:11135239
- Gbx2 (gastrulation brain homeobox 2): Gbx2<tm1.1Mrt>/Gbx2<tm1.1Mrt> PMID:15829521
- Hoxa1 (homeobox A1): Hoxa1<tm1Ipc>/Hoxa1<tm1Ipc> PMID:11528388
- Lmx1a (LIM homeobox transcription factor 1 alpha): Lmx1a<dr-10J>/Lmx1a<dr-10J>
- Pax2 (paired box 2): Pax2<tm1Pgr>/Pax2<tm1Pgr> PMID:15242798; Pax2<tm1Mbu>/Pax2<tm1Mbu> PMID:10934015
- Shh (sonic hedgehog signaling molecule): Shh<tm1Chg>/Shh<tm1Chg> PMID:12231626
